# apyrase activity

Organism: Drosophila melanogaster
Source: Gene Ontology annotations
Aspect: molecular function
Evidence codes: IEA electronic annotation

Catalysis of the reaction: a ribonucleoside 5'-triphosphate + 2 H2O = a ribonucleoside 5'-phosphate + 2 phosphate. This reaction consists of two distinct successive phosphate-releasing steps, with NDPs as intermediates. Apyrases are active against both di- and triphosphate nucleotides (NDPs and NTPs) and hydrolyze NTPs to nucleotide monophosphates (NMPs).

Genes annotated directly (2):
- CG5276 (uncharacterized protein): enables, IEA
- CG42249 (uncharacterized protein): enables, IEA

Identifier: GO:0004050
Parent terms: is a pyrophosphatase activity
